abnormal dermomyotome development
Mus musculus (genes given as human orthologs), Harmonizome dataset MPO Gene-Phenotype Associations

any structural anomaly of the portion of the embryonic somite that remains after migration of the sclerotomic tissue (Mammalian Phenotype Ontology, MP_0004206)

Link: http://www.informatics.jax.org/searches/Phat.cgi?id=MP:0004206
Set type: phenotype
Association: gene-phenotype associations from phenotyping studies of knockout mice
Measurement: association by various assays depending on phenotype

Genes (9):
DLL3 DMRT2 PRDM1 MESP2 DISP1 WDR19 APH1A RTEL1 PAX3
